Organism: Rattus norvegicus
Source: miEAA, miRWalk Pathways mature

microRNAs (3):
rno-miR-138-5p rno-miR-214-3p rno-miR-338-3p

microRNA set: rno00564 Glycerophospholipid metabolism
